SDR39U1 (Homo sapiens): relations recorded in curated interaction databases

SDR39U1 interacts with AMACR (BioGRID) [PMID 33961781]; APEX1 (BioGRID) [PMID 28986522]; BPNT1 (IntAct/BioGRID) [PMID 28514442, 33961781]; CCT8L2 (BioGRID) [PMID 33961781]; CDC42 (BioGRID) [PMID 31871319]; CFTR (IntAct) [PMID 36012204]; COQ9 (BioGRID) [PMID 27499296]; FAHD1 (BioGRID) [PMID 33961781]; HLA-DRA (BioGRID) [PMID 33961781]; HNF4A (BIND) [PMID 14988562]; HSPD1 (IntAct/BioGRID) [PMID 28514442, 33961781]; IMMP1L (IntAct/BioGRID) [PMID 31617661]; KCNK3 (IntAct) [PMID 36012204]; MALSU1 (BioGRID) [PMID 33961781]; MRPL12 (IntAct/BioGRID) [PMID 28514442, 33961781]; PPP1CC (IntAct/BioGRID) [PMID 21382349]; QKI (BioGRID) [PMID 33961781]; RASL10B (BioGRID) [PMID 33961781]; RHOA (BioGRID) [PMID 31871319]; RHOB (BioGRID) [PMID 31871319]; RHOD (BioGRID) [PMID 31871319]; RHOF (BioGRID) [PMID 31871319]; RHOG (BioGRID) [PMID 31871319]; RHOH (BioGRID) [PMID 31871319]; RHOJ (BioGRID) [PMID 31871319].
SDR39U1 interacts with SHC2 (BioGRID) [PMID 33961781]; TRIM67 (BioGRID) [PMID 36215168]; UQCRFS1 (BioGRID) [PMID 33961781]; YARS2 (BioGRID) [PMID 33961781].